Relations of Homo sapiens DUS4L in curated interaction databases, through Pathway Commons

DUS4L interacts with CAMK2B (BioGRID) [PMID 33961781]; CDH1 (BioGRID) [PMID 33961781]; CRYAA (BioGRID) [PMID 24453475]; DDX39A (BioGRID) [PMID 32393512]; FANCA (BioGRID) [PMID 14499622]; GCA (IntAct/BioGRID) [PMID 28514442, 33961781]; HRAS (IntAct/BioGRID) [PMID 28514442]; MAX (BIND) [PMID 12808131]; PRSS23 (HPRD) [PMID 16169070]; PTPRG (IntAct/BioGRID) [PMID 28514442, 33961781]; RIGI (BioGRID) [PMID 32513696]; TAF1 (BIND) [PMID 12808131]; TOP1 (IntAct/BioGRID) [PMID 28514442]; ULBP2 (IntAct/BioGRID) [PMID 28514442].